regulation of apoptosis involved in tissue homeostasis (GO:0060785)
Mus musculus, miEAA, GO Annotations indirect mature

microRNAs (15):
- mmu-miR-297b-5p
- mmu-miR-297c-5p
- mmu-miR-362-5p
- mmu-miR-467f
- mmu-miR-881-3p
- mmu-miR-329-3p
- mmu-miR-297a-5p
- mmu-miR-468-3p
- mmu-miR-7b-5p
- mmu-miR-466i-3p
- mmu-miR-362-3p
- mmu-miR-451a
- mmu-miR-679-5p
- mmu-miR-181a-5p
- mmu-miR-466f-3p
